Organism: Homo sapiens
Source: Orphanet rare diseases and associated genes

Associated genes (1):
- FECH (ferrochelatase): disease-causing germline mutation(s) (loss of function), PMID:23016163

Disease: Autosomal erythropoietic protoporphyria
A rare hereditary disorder of the heme metabolic pathway characterized by accumulation of protoporphyrin in blood, erythrocytes and tissues, with photosensitive skin manifestations.
Identifier: ORPHA:79278
Parent terms: is a Erythropoietic porphyria; is a Rare constitutional hemolytic anemia due to an enzyme disorder
